Organism: Homo sapiens
Source: Harmonizome dataset PFOCR Pathway Figure Associations 2023
Set type: pathway

Genes (7):
- ITCH (itchy E3 ubiquitin protein ligase)
- SUFU (SUFU negative regulator of hedgehog signaling)
- REN (renin)
- SMO (smoothened, frizzled class receptor)
- NUMB (NUMB endocytic adaptor protein)
- GSK3B (glycogen synthase kinase 3 beta)
- PTCH1 (patched 1)

Gene list: PMC2601665__F1
Hh-Gli pathway and the Gli code in tissue patterning and stem-cell lineages (Pathway Figure Optical Character Recognition, )
Study: PMC2601665
Link: https://pfocr.wikipathways.org/figures/PMC2601665__F1.html
